SLA1
Saccharomyces cerevisiae, YeastEnrichr library PPI Hubs BioGRID 2018

Set type: interaction partners of the named gene

Genes (181):
ABP1, ACK1, AIM3, AKL1, APL3, APP1, ARC40, ARK1, ATR1, BCK1, BFR1, BIK1, BNI1, BOS1, BSP1, BZZ1, CAD1, CBK1, CDC28, CHC1, CLG1, CMR1, COP1, COQ2, CRM1,
CSE1, CSE4, CSR2, DEF1, DHH1, DIE2, DMA2, DNM1, DPS1, DUR3, ECM25, EDE1, EMA35, EMC1, END3, ENT2, FDH1, FRK1, GAA1, GAL83, GGA2, GLC7, GMH1, GTS1, HAP2,
HEK2, HHF1, HHF2, HHT1, HHT2, HMG1, HSE1, HUA1, HUA2, IME2, INN1, INP51, INP52, INP53, IOC2, IOC3, IRE1, ISW1, KAP123, KEX2, KRE6, KSS1, KTR3, LAS17, LDB17,
LDB19, LDO45, LSB3, LSB5, MCM6, MEC1, MEK1, MGA2, MGM1, MIG1, MLP1, MPF1, MPS1, MTH1, MUD2, MYO5, NDC80, NHP10, NKP2, NTR2, PAN1, PER33, PFK1, PKC1, PPZ1,
PRK1, PRR2, PSH1, RAD1, RAD53, RBD2, RCK2, REA1, RET2, RPB3, RPL11A, RPL12A, RPL19A, RPL28, RPL35A, RPL38, RPL6B, RPP2B, RPS11A, RPS14B, RRP12, RRP7, RSP5, RVS167, SBP1,
SCD5, SCM3, SEC21, SEC26, SEC27, SEC28, SEC4, SEN1, SFH5, SHO1, SLA1, SLA2, SLG1, SMA1, SNA3, SPO23, SPO75, SPT21, SRV2, SSB2, STD1, STM1, STP22, SUP35, SWC3,
SYP1, SYS1, TAH18, TAR1, TBS1, TDA7, TEL1, TGL3, TGS1, TSR2, UBI4, UBP3, UBP7, URC2, URE2, VAM6, VPS1, VPS73, VPS9, VRP1, VTH1, WWM1, YAP7, YCK1, YCK2,
YCX1, YJR115W, YKE2, YMR253C, YSC84, ZDS2
